Organism: Homo sapiens
Source: Harmonizome dataset DisGeNET Gene-Disease Associations
Set type: disease
Association: gene-disease associations curated from genetic association studies
Measurement: genetic association by data aggregation from genome-wide association and other genetic association studies

Genes (38):
ALAD, AMH, ARSA, B3GAT1, CD28, CDKN2A, CFP, CHRM3, COMT, CORO7, CPAP, CYP2D6, DESI1, DNMT3A, DRD2, ERAS, FLVCR1, HLA-B, KLK3, MME, NDE1, OPRD1, OPRK1, P4HB, PADI1,
PAEP, PDIA2, PNOC, RICTOR, SCD, SEMA6A, SLC35G1, TCF21, TFCP2, TSLIG1, TSPO, TWIST1, ZNF35

Gene set: Opioid Use
Link: https://www.disgenet.org/browser/0/1/0/C0240602
